# GOMF_DIPEPTIDYL_PEPTIDASE_ACTIVITY

Organism: Homo sapiens
Source: MSigDB 2026.2.Hs, GO molecular function

dipeptidyl-peptidase activity

Members (8):
DPP7, CTSC, NAALAD2, DPP8, DPP4, FAP, DPP9, DPP3

Exact source: GO:0008239
